SIRPB2
Homo sapiens, miEAA, miRTarBase mature

microRNAs (14):
hsa-miR-4539, hsa-miR-616-5p, hsa-miR-373-5p, hsa-miR-4680-5p, hsa-miR-6848-3p, hsa-miR-19b-3p, hsa-miR-510-5p, hsa-miR-3140-5p, hsa-miR-6131, hsa-miR-3663-5p, hsa-miR-372-5p, hsa-miR-371b-5p, hsa-miR-6843-3p, hsa-miR-371a-5p
